# LDB1 (LIM domain binding 1) (part 2 of 7)

Organism: Homo sapiens
Source: GTRD 20.06
Method: at least one ChIP-seq meta-cluster of the factor in the promoter, -1000 to +100 bp from the transcription start site

Bound genes, continued:
ZDHHC21, SLC2A3, ANO1, S100A13, GPRIN3, UBE2D4, ENSG00000175170, C6orf136, RPRD2, ICAM4, KCNK9, TSPAN7, STAT4-AS1, GPR156, GDAP2, MCCC2, ASF1A, SLC38A6, RASSF1, RAP2C-AS1, CCDC13, PDIA5, RANBP3-DT, FZD7, SUPT5H,
NT5DC3, RNU1-91P, LINC01816, LINC01554, NOPCHAP1, LOC105369167, GARS1, ZNHIT3, POLB, ENSG00000279692, RILPL2, TMEM177, CHLSN, MRPL12, RNU2-37P, ENSG00000255517, NPTX1, TMEM54, VAT1, NAA80, ENSG00000255642, MRPS10, WDR4, PCCA, GAPLINC,
EEF1AKMT3, MCM3AP, ENSG00000215878, LOC124902860, RUMY4, AC063923.2, TSSK3, ENSG00000272562, ENSG00000228839, ADAMTS5, AL158832.1, AP000487.2, TTC39B, GOLPH3L, AC142472.1, ACOT13, AL662797.1, NOXA1, SRRM2-AS1, AC006946.2, ZFAND2A, KRT8P12, AL023881.1, ANKRD26P4, CAND1,
APOBEC3G, GMPS, NKD1, SZT2, BAZ1B, RAPSN, WASF3, CTSS, PEX1, ISM2, PRADC1, SLC12A5-AS1, ZNF26, SIRPG, SNHG3, CIMAP1D, AGPAT3, NAB2, RNF113A, MFSD2A, MIR15B, TESC, CIPC, CLCN2, ENSG00000225813,
SIGLEC16, SPRED1, CGB7, BMPR1A, FOLH1, ENSG00000268997, FGR, CLDN4, AP001107.2, EIF4E, RN7SKP168, SLC35B2, CASP5, ENSG00000280417, ANKDD1B, TSPAN33, PRDM10-DT, NMU, GAN, SLF1, LDLR, EOLA1, LOC105376892, PPIA, BMP8B,
SPRY1, RNF126, DNAJC13, COQ10A, NOB1, PCSK6, LINC02160, CD8A, GPIHBP1, NFX1, AP3S2, FBXL17, MAFK, MZT2B, ENSG00000226803, CCZ1, PIAS4, AL133215.3, AL359711.2, MAPK8IP2, ENSG00000212127, DCXR-DT, LOC317727, ENSG00000235189, ZSWIM7,
SMARCE1P1, IRF3, TEX14, NFKBID, ARHGAP32, MBOAT4, ENSG00000251131, ENSG00000274430, ENSG00000279613, LEO1, NGFR, CARNS1, ENSG00000254791, CYRIA, EIF4A3, DNAAF8, M1AP, ACTB, GSK3A, AC104564.3, RBIS, ADAM33, HMCES, L34079.3, AP003119.3,
AC025442.1, ZNHIT1, CREBL2, ENSG00000226200, DCP1B, AP000842.1, RAB33A, SNX3, STAG3L5P, ENSG00000269711, TRAF2, GREB1, ENOSF1, TTC28-AS1, ENSG00000204872, ICAM1, PRR7, SLC9A2, TMEM63C, FAR2P2, CLIC1, CDIPT, HELQ, RPS4XP16, ENTREP2,
CEP83-DT, POLE4, EIF2A, C16orf86, MIR4736, INTS7, GLP1R, STK17A, SLC22A16, TNFRSF14, IL9R, ENSG00000272154, IMP4, SSPOP, CD99P1, CEP19, ENSG00000226859, SEMA4A, PSMA6, ZNF596, ABCD4, PDHB, TMEM126B, C9orf72, TIMELESS,
HMGN5, B3GAT3, CDK2AP2, RAD54B, SHMT2, B4GAT1, MEGF6, CAND2, AC118754.2, ENSG00000216811, DNM1, DPH5, GCSIR, FLOT1, ZNF461, FBXL12, SMARCD3, AL732314.6, BAIAP2L1, RWDD2B, LINC01638, RBKS, MYBPC1, KCNK12, GFRA3,
SGPL1, MS4A14, NT5DC1, ARHGAP4, ZNF443, PPIH, TTYH1, NECTIN3, DPY19L4, AC013565.3, CNTRL, FAM86FP, CDC6, NOS1, PTPRU, UVRAG, UGP2, ENSG00000215512, TUSC2, ZNF132, UBAC2-AS1, MITD1, ENSG00000239486, MIR6068, MRPS22,
CEBPE, MPG, HEXB, SS18, AC122710.2, DYSF, ENSG00000225850, HIGD1B, AP000919.4, CENPM, H2AC13, ETFA, NME8, ENGASE, GNPTAB, SCARA3, TOMM40, LINC03065, ENSG00000278963, MET, LINC02285, MIER2, NDUFA3P2, FADS6, GNL2,
PIGO, HNRNPAB, CFAP20, DLX2-DT, CLDN11, PRRC2B, IKBKB, IGF2BP2, UTP4, ENSG00000159712, RNF5, CEP76, ENSG00000255872, MRPL16, ENSG00000279119, SYCE3, ARK2C, SAP30L, KIZ, AGA, SMIM14, ZNF700, CSNK1A1, MED12, C2CD4A,
ZNF106, AC136475.7, ENSG00000251680, TTC9-DT, ONECUT2, PCCB, ZNF570, DCAF5, ENSG00000198948, WRN, SNRPC, SLC25A23, HCP5, FBXO22, UBA6-DT, PRF1, MGLL, UBA2, COL27A1, POMT1, IFT38, SLC25A48, GLRB, IKBKE, SLC9D1,
SPSB4, CD40, SQSTM1, SERF2, ENSG00000260404, LRRC58, ENSG00000273432, EAF1, EXTL1, DDX11, EPC1-AS1, LCN6, E2F7, PYCARD, NEMF, RAB3GAP1, RPS28, AL021707.4, WDR6, AIG1, ANKRD54, RBM22, CYB5R3, GINS2, AC080078.1,
ZNF212, WASHC3, ENSG00000248861, MIR151B, UQCC2, MRRF, AC022182.1, ZNF207, TRGV8, LIN54, CMTR1, FNDC3B, ANXA5, CHURC1, TLL1, TLK1, AL021707.8, MSANTD4, TNFRSF11B, ENSG00000259755, GABARAPL1, UBE3C, NEDD4L, NUB1, ENSG00000231584,
RGL4, AMMECR1L, LTBP2, MAPKBP1, TBL1XR1, ENSG00000258504, LINC02052, PRR16, ENSG00000235058, Z82244.2, SRGAP3-AS3, TRADD, KCTD4, LINC01686, SRP14, RBM45, SYMPK, HERC3, NET1, CCDC121, ENSG00000282527, TERB1, PLEKHB2, ENSG00000186047, SPATA20,
SLC2A14, GTPBP3, PMAIP1, AC118344.1, ENSG00000111780, AL139424.1, HINFP, SMARCC2, AL359764.1, AL590714.1, AP005273.1, ENSG00000231441, CLSPN, SNHG10, FMNL2, FCN2, SRSF1, RAP1GAP, TMEM38B, LINC01907, PILRB, LINC00926, AHCY, EXOC2, PELATON,
ATP6AP2, ENSG00000275015, ENSG00000111850, CATSPERQ, SHBG, ENSG00000233639, FASN, B4GALT1, ALKBH7, ENSG00000250309, ENSG00000224505, MIS18BP1, PLOD3, SSR2, NUDT16L1, SMUG1, RPL7AP17, KANSL2, CRTC1, GMPPA, TBC1D4, CSTF1, E2F5, SCRN1, CNOT7,
SH3RF2, TRIQK, WDFY3, ZNF14, MGAT4B, DNAAF10, FBXL3, GPR171, FSIP1, CLEC16A, PDCD2L, FKBP10, EXOSC6, ENSG00000152926, CHST2, GSTM4, CHKB-DT, MAPK12, IGLV2-33, AATBC, GON7, TRAF7, ARMCX4, C2CD5, TSPAN1,
TGFBR3, AURKAIP1, BCRP3, ITGA9, LINC03002, C15orf62, AC021491.1, HOOK2, MTERF3, PIM1, AP005264.4, AC084030.1, PXT1, C10orf88, KLHL12, MT-TE, TTC32, KCTD6, HSP90AB3P, DYDC2, RPL22, ACTL11P, AKR1A1, CCDC14, INPP5E,
TRIM22, POLR2J2-UPK3BL1, GPRC5A, STRN3, CARF, ENSG00000260526, ITGA2-AS1, SLC29A1, HNRNPL, ESPN, MRPL47, KIF3B, HRC, DGCR6L, LZTS3, SLC44A2, DYNLL2, PPIE, FBXO15, DPF3, PLEKHH1, TDRD3, HAX1, CDS2, SH3BGRL3,
SHQ1, SANBR, SEC31A, ENSG00000283635, RHPN1-AS1, ENSG00000273269, SHFL, GEMIN7, KCNMB4, ZNF286B, KIF17, GPA33, MMP25, C3orf38, LOC101927993, GPS2, TUBG2, RBM12, SNORD50B, S1PR2, MRFAP1, ENSG00000266036, AC011815.1, OLFM2, NABP1,
MIR5087, ATG9B, PATL1, AL450468.2, CD244, SCRN3, RABL2A, DOLPP1, AC067817.2, TEX264, NR1D2, AC245052.1, CAT, ATAD2B, IRS2, ENSG00000253379, RRM1, AASDH, USP24, SELENOT, NDNF, NFATC2, ZSWIM9, NFKBIE, AC090970.1,
AC119396.1, PSMA5, PHACTR3, GPR161, MIER3, NRM, CSKMT, RC3H1-DT, GPN1, HUWE1, INTS15, RPL12P8, ENSG00000271040, CCDC85C, TMX2, ATAD1, YME1L1, PRP4K, ENSG00000283156, ENSG00000233975, SP5, OCIAD1, TMEM272, MMP16, ARL8A,
SARNP, SCNN1G, DHRS7B, ENSG00000231793, TUBB4B, TRAPPC4, MICOS10, AFG2B, C12orf43, AC099541.1, ENSG00000231856, ENSG00000261147, ANKRD16, EAPP, ENSG00000272822, ZNF561-AS1, SPSB3, ZNF594, KAT14, ZNF7, CCDC12, AC023389.1, TARDBP, ENSG00000271119, ZBTB24,
ENSG00000259353, AHCYL2, DOCK4-AS1, NIPSNAP2, AC099524.1, ENSG00000272994, RNU1-136P, QTMAN, SPRED3, KIAA1328, ENSG00000271086, ZFAND3-DT, INTS9, TRGV4, RNMT, H1-8, AP000786.1, GLOD4, GLIPR2, CEP112, ATP8B1-AS1, TMEM269, KMT2D, RAI14, PDE6D,
VSIG10L, AC004156.1, PPP4R2, PATL2, ERCC6L2, ENSG00000250299, ARHGEF17-AS1, RNF8, MAGOH-DT, BID, SMPD4, ENSG00000272384, RTN4R, ZDHHC1P1, AC026740.1, ANK3, LINC02139, TRIM61, CASTOR3P, ENSG00000270257, ENSG00000259464, RPL18, RAP2B, ENSG00000223635, NUMA1,
ENSG00000182057, ENSG00000254779, ENSG00000239899, EPHX3, RPL37A-DT, MTRF1, SMIM12, CENPV, HABP4, HNRNPA1, RICTOR, MAP3K21, IRAG1-AS1, KCTD18, VIPR2, TINAGL1, NHEJ1, LINC01506, TUBA3FP, MIR6780B, FAIM, U47924.2, NT5C, SSU72, BRWD1,
ERBIN, POU2F3, EEF1G, C17orf75, SLC43A1, TMEM190, TMCC3, SERINC3, OPA3, PRPF3, NDUFS2, ENSG00000272721, ENSG00000218672, MTSS2, SRRM5, SPA17, SGO2, SLC25A39, ENSG00000279567, ZNF235, TMX2-CTNND1, ZIK1, OR9A4, DCBLD2, ENSG00000279713,
TMEM160, ACVR2B, TMEM65, ARHGEF39, PPM1H, PLEKHG6, FO704657.1, KDSR-DT, CLPP, CD300A, PRR29-AS1, REXO2, IFNA2, PLTP, SFXN4, SLC1A5, ZCWPW1, TMEM201, BIRC5, PBDC1, NGRN, NPHP3-ACAD11, WDR31, KDM2A, POLR2M,
C14orf119, UBIAD1, SIAE, TRPM5, AC009720.1, PRRT3-AS1, BMAL2, EVI2B, YPEL1, EIF3G, FNTB, ENSG00000203321, SRRD, ENSG00000116957, ENSG00000259363, YKT6, ENSG00000279066, ZNF189, LARP1BP2, CCNO-DT, ENSG00000214347, TAF6, ACSM3, BSN-DT, PTP4A3,
ENSG00000063587, GGN, ENSG00000196951, SLC22A5, NOLC1, PAXIP1-DT, FBXW8, NUDT21, AC116036.2, MSH5, AC010913.1, LINC02517, ENSG00000282278, ZNF776, JOSD2, FSTL1, ENSG00000277718, NASP, CEP72, PSTPIP2, GPD1L, LINC03009, SERPINE1, HMGB3P22, GTPBP8,
AC027018.1, UROS, DMPK, ATP6V0A4, TBL2, SELPLG, EXOSC8, DGKD, CEL, ENSG00000279430, APP, ENSG00000237854, MIR4258, CAMK2A, ALCAM, TMCO6, SAT1, PHF14, LRFN5, BGLAP, LILRB1, TNFRSF10C, ADAMTS9, AKIRIN1, TTC29,
CWC15, ENSG00000267340, SET, ASNSD1, PLAAT4, YWHAB, ENSG00000268133, SRSF2, ENSG00000236542, RPL32P27, LINC02356, CATIP, ARSA, RNA5SP125, ISOC1, PIM3, SERPINI1, TMEM171, ENSG00000214439, MIR4752, H1-10, LOC124903629, TOP1MT, GEN1, CCNK,
UTP11, NUMBL, PRDM2, DEPDC1, CFAP298, GPR160, KLK12, CEP83, RBPJ, SLC25A51P2, TSEN54, NOTCH3, KAT2A, AC015849.2, CCNYL1, ARHGEF26, ABCD1, RANBP10, ANKUB1, CDCA3, TMEM14A, ENSG00000232909, NPAT, ENSG00000258529, MPND,
IFI27, ANTXR1, ENSG00000248444, ABHD1, BTBD7, SERINC4, LIG4, DNAJB14, SLC22A13, FRA10AC1, ZNF398, ZFPM1, PHLPP2, ZNF321P, USP38, CAPN3, ARL15, FMO4, ENSG00000232412, SOX6, ENSG00000227799, MRPL52, LONP2, ENSG00000224452, ENSG00000231840,
CARHSP1-DT, DACT1, FPGT-TNNI3K, CCDC188, SLC22A4, AC021188.1, TAB3, SLC7A6OS, POLR2G, C2orf42, HNRNPA1P49, RHOC, SLC4A7, RND3, LINC01730, AC024267.6, MGST2, ENSG00000231547, ATXN2-AS, EPDR1, HELLS, TAX1BP1, ENSG00000245768, MFN1, BSCL2,
PRO1804, GALNT4, ST18, REEP5, NSUN7, RAB1A, METAP1D, EEF1E1, PRDM11, P3R3URF-PIK3R3, ATP2C1, ERI2, ZNRF2, RUNDC1, GTF3A, C19orf38, ENSG00000268230, LPAR1, FOXS1, LIMA1, DEPDC1B, SERPINA2, ENSG00000260213, SETBP1, SFSWAP,
ESR2, ENSG00000260081, SPNS2, TGM5, ENSG00000274259, TRIM35, PRKACB, SEMA4B, SMIM1, GALNT18, AC009495.1, CCAR2, AC040896.1, TASOR, ENSG00000237138, CPEB2, RBM27, PFN4, FAM111B, ITGA7, PDLIM5, ENSG00000259375, TARS2, EPHX1, GLS2,
TMEM181, PITX3, ENSG00000259346, TATDN3, AC008734.2, AC015795.1, NRROS, MCCD1, LHX3, PLEKHM1, HSD17B7P2, ENSG00000267239, MDM2, ENSG00000260778, NKTR, RBBP6, ENSG00000227110, AP000781.1, HHAT, AGBL2, PBX2, CCDC62, CNIH3-AS2, AC239799.1, MICA,
MIR5696, CTNNA1-AS1, AP006623.1, DVL2, TTC21A, LINC01972, RRAS, RERE, MIR4436A, RNH1, PHF23, CLMB, PRORSD1P, CDC40, SNX6, RN7SL525P, MITF, ENSG00000248394, ANKFN1, ECI2-DT, MTBP, CSRP1-AS1, ENSG00000250488, GALNT7, AC004839.2,
GPR155, TNS2-AS1, BTBD1, RPL36, AJUBA, IRAK2, AC079305.1, AC063977.6, ENSG00000230155, LRRC1, LOC100421259, FEM1A, UBE2Q1, DAB2IP, SLC60A2-DT, KCNJ2-AS1, TMEM256, ZNF407, MPC2, STC2, DACT3-AS1, ARID1B, ALG1L10P, PPM1J, GSTA3,
ANPEP, KIT, ENSG00000213300, ENSG00000279833, TMEM242, SLC12A4, RAP1GDS1, RGS19, ENSG00000273184, ENSG00000212978, MSMP, KCNJ5-AS1, SPAG5, ACACB, NEK2, ENSG00000255198, AC026620.1, RBM34, FOXP1, AC114271.1, CCDC159, SHANK1, TAOK3, TGFBR3L, POLR2F-AS1,
RELB, ENSG00000223508, ELN, EML1, NMUR1, ENSG00000272916, FBXW5, SFTPA1, SLC7A5P1, TLCD5, ENSG00000103472, STAG3L4, RPS19BP1, Z93241.1, LINC02724, SIGLEC15, IL17RC, CPS1, IFT140, KRT18P59, C19orf53, TEX19, AMIGO1, KIF3C, AC010654.1,
ENSG00000259738, CASC2, SREBF1, UBE2L5, PHLPP1, LCORL, PNPLA7, PLEKHG5, SIRT1, MIR602, NDUFAF5, MIMS2, EIF3I, NAPA, AC104066.3, AP000769.2, KDELR2, AL022328.1, ADAM15, SEC61A2, PITPNM1, ABHD16B, AKAP13, PIN1-DT, FRMD8,
SNRPA, ZNF440, RAB3C, CD69, NGDN, LINC00528, ENSG00000239435, PHYH, BRPF3, CC2D1B, TAF1A, PPY, PPARGC1B, MAP4K5, IL16, B3GNT5, MSANTD2, ZFYVE27, GRHL3, TMCC1-DT, GATA3-AS1, BRIX1, ENSG00000203546, MERTK, LACTB2-AS1,
TANGO2, LINC01011, TSLP, LOC100419624, SSBP2, ITFG2, CUEDC1, FXR1, KCTD9, ITIH5, CD47, LAIR1, ZNF621, LINC01447, STK4-DT, ZMYND11, ATP6V1A, GNE, CADM4, LINC02945, LGR5, CPT2, LYPLA1, ENSG00000261029, CTNNBL1,
AC090409.1, AL354893.2, DEFB122, CCDC88C, CFAP206, MRPL24, NEMP2-DT, ENSG00000234521, STIP1, M6PR, CD84, RN7SL38P, ENSG00000226419, LOC105369885, ANKRD23, RBSN, HMX3, MTDH, SAV1, TFR2, OCEL1, BCLAF1, CCNH, ENSG00000283179, TJP3,
CCL4, SIPA1, CDC16, ZMIZ2, PIP4K2B, ENSG00000217801, ENSG00000279161, CTB-30L5.1, P3H2-AS1, LCDR, H4C8, ENSG00000271099, RHOQ, SAMM50, HOOK3, AC005786.2, DPCD, FGF18, OXSM, MIR4632, AC008808.1, ENSG00000243022, TMEM127, DRC3, AL138831.1,
SEC63, LMNB1-DT, EVA1C, ZNF329, SDCCAG8, RPL9P17, LOC124905134, ERLEC1, LAMC3, LRATD2, LONP1, ENSG00000259130, C18orf54, ZMYND8, ENSG00000269038, ENSG00000258924, IL10RB, AP006259.1, MLF1-DT, GCSAM, LINC02273, AC104534.1, DSCC1, ENSG00000272853, RN7SL828P,
EXD1, RGS20, MMUT, SUGT1, CALHM2, UBE2G2, MAP7-AS1, SCART1, ENSG00000253390, CHROMR, PKP4, TSR1, ENSG00000268869, MUTYH, SWT1, TSPAN17, DAB1, DHX29, RASAL3, SEC22B, KCNAB2, LINC00243, SPMAP2L, ZNF460-AS1, LINC02980,
RNF38, MIR4257, MED4, SNX22, MAP3K8, NGEF, SLC27A6, PRAME, MIR130A, SLC16A9, RTN2, DESI2, OAZ2, AC011726.3, MAPK9, ZNF850, RFPL4AP4, DPAGT1, ACYP1, ANKRD10, ENSG00000267352, LMAN2, ENSG00000234025, ERMP1, ANXA2,
EXOC8, ZNF25, PGM1, QRSL1, ENSG00000224157, DIS3L-AS1, RPP38, ZNF367, DDAH1, GFER, AL390718.1, ENSG00000229582, CASTOR1, TCOF1, CLDND1-AS1, RINL, CHEK1, AC068580.1, TCTN3, CDCA5, HTATIP2, IBA57-DT, PIGF, MCF2L2, MIR4711,
SCARNA12, RNY3, ENSG00000255400, RNF141, ENSG00000232546, ZNF585B, MIR6753, C6orf89, IQSEC2, ENSG00000247735, PIGS, FZD5, MDM4, Z93930.2, RSPO3, RAB43, KRT8P47, FLCN, EBF4, AC025287.2, FAM86C1P, H4C4, ENSG00000276087, SP4, ANKRD7,
DALRD3, NXPE3, CRELD1, CHMP6, KLHDC10, ENSG00000280187, TRBV6-8, ENSG00000264538, ENSG00000271698, EPHB1, ENSG00000241690, ZNF296, NEU4, MRPL20, PLA2G15, GHET1, USHBP1, ZNF155, RNF144A, CIBAR1, ENSG00000233664, BNIP3P45, P2RX6, FGD3, TNS1,
AC003101.2, TBC1D23, AC243960.3, ENSG00000283515, STXBP4, HK1, TRMT10A, NCOA6, SLIRP, ENSG00000246560, DIXDC1, PDGFD, ENSG00000122043, DPH2, ENSG00000248235, ENSG00000259273, FLNC-AS1, C2orf92, U62317.2, ADGRD2, ZNF337, ETHE1, INTS12, ATF6B, ARRDC3,
ARF1, GSE1, TMEM205, C1QTNF9, AC092574.1, KYAT1, AC005342.1, LDHB, SLFN12, EED, RPS6KC1, ENSG00000269388, PTGES3, SOAT1, PSMC3, AC118553.1, CA12, ADAMTSL4, TANGO6, ENSG00000250727, PEDS1-UBE2V1, SNORA74C-1, SEPTIN11, ENSG00000249669, SLC2A9,
SRRM3, HEATR6, MED17, SSU72-AS1, RNF227, ATRN, TBX6, SIGMAR1, LEPROTL1, RAB26, EEF1B2, LZIC, LOC101927588, SLC35A2, SLC5A7, UQCR11, USF1, QARS1, SNHG29, DNAJC10, BACC1, ADGRL1-AS1, ACSL4, ATP11A, LOC100129844,
GRAMD1B, AP006621.1, LRRC3-DT, NDUFC2, EVX1, UQCRFS1-DT, ZNF148, BCL2L1-AS1, VDAC1, TRCR1, TRIM2, ENSG00000272282, NUP88, DYNLT4, FSAF1, BCL2L11, GDF9, TCN2, FBXO8, AP4E1, STUB1-DT, MAG, MTERF4, ARHGEF17, MIR5684,
ENSG00000224988, ENSG00000133961, RN7SKP37, VPS26A, C2orf15, NDUFA6-DT, RGS10, HIRIP3, DDX60, LINC02985, LOC124902769, RPLP2, GOT1-DT, ARFGAP1, SLC18A1, ENSG00000256372, TRIM36, PARP8, LCP2, GRB7, HYPK, C19orf47, MYB, PPP1R3F, ARHGAP29-AS1,
ENSG00000237021, MXD3, TTC31, ETFRF1, FERMT1, ENSG00000257135, ZCCHC2, KIF14, EML4, SPCS1, GLO1, ENSG00000223791, NCAPG2, CTDNEP1, ZNF713, CDC42SE1, MIR153-1, AC087752.3, MFN2, PRDM7, LMBRD1, CEP44, DCPH1, VIM, DCDC1,
MTURN, VPS33A, MYD88, ENSG00000277143, ENSG00000204055, RPP14, DERL1, BTBD2, AP000944.1, FOXJ1, LIMS2, RNF14, ZNF736, AL049569.1, FUS, DCAF16, PWP2, TTLL7, IFT22, FYB1, RAD17, DVL3, PHC3, STAT5B, MYCBPAP,
SMCHD1, ENSG00000263934, ENSG00000232098, BPNT1, CP, MSN, AC018904.2, IQCK, CUL4B, ENSG00000220745, COA3, PMPCB, FHIP1B, CYMP-AS1, LOC124905951, RRS1, CCDC6, HPN, TTC41P, CHMP7, AC009812.1, AL117332.1, RBX1, COPRS, ENSG00000248986,
ENSG00000230021, HDHD2, MCM5, XAF1, WDR82, ENSG00000267299, ZYG11B, TMEM30A-DT, ENSG00000278822, AC092902.2, TICAM2, IL34, DENND6A-DT, TAF1B, SH3BP2, NIT2, AC096649.1, POU2AF3, AIF1, ENSG00000244573, LOC124900558, ENSG00000258941, DHRS4, ATP5MFP1, LOC107986277,
RPL27A, DICER1-AS1, C17orf67, PHYHD1, HSPA1B, MRNIP, WAS, AC084756.1, AC090164.2, ENSG00000233902, NLRC3, USP39, KIF21B, ENSG00000254692, ENSG00000279336, SETD1A, MUC4, EFHD1, ENSG00000259060, ETV2, EIF2D, CORO7-PAM16, COLGALT1, SLC71A1, MORF4L1,
ZDHHC8, AL139287.1, MIR8059, AL445623.1, PCAT18, PLA2G4E-AS1, GTPBP2, RBM15, PTRH2, SLC38A2-AS1, AC010761.2, PTOV1, MRPS12, SETBP1-DT, CDS1, QRICH1, LDLRAD4, TMEM147, HYOU1, ANKMY2, RAB11B, RAVER2, STAM2, PCSK5, DAO,
PTDSS1, CEP295NL, ATF7IP, ENSG00000280277, RN7SL748P, CRIP2, ENSG00000168852, NSUN6, RASAL1, PHACTR3-AS1, PITPNM2, ENSG00000248539, WWC3, PRKCSH, AP001372.1, CYP2U1, DRD3, FAM47E-STBD1, SNRNP35, B3GLCT, GTF3C2, ENSG00000244879, UBE2D3, GRIK5, ENSG00000262583,
TTC14-DT, CTCF, AL353771.1, KRT18P55, METTL3, ATPSCKMT, TRAM2-AS1, ENSG00000181741, GCM2, AIRE, INSM2, NCEH1, ALDH9A1, ENSG00000233483, DRC12, CIMIP6, ZNF32, MRPL34, KIAA0930, ZNF8-ERVK3-1, ENSG00000225675, FES, LINC02722, C1QB, ENSG00000228404,
AC008805.2, ENSG00000280121, ENSG00000236208, SPICE1, LEMD2, CCT8, TMBIM6, NAF1, ENSG00000259066, GLB1, ACAA1, SKP1, DLL4, TOPORS, LARP7, ENSG00000250519, CBX6, ENSG00000243501, AC022509.4, DYRK3-AS1, ZNF775-AS1, MYG1, GPHRB, LMO2, ZNF180,
ENSG00000256028, DENND2A, HAUS4, ORAI1, ZNF254, ASAH1, UACA, CIAO1, CAPN7, RPS27, PGM5P2, PDP1, AC123595.2, DDRGK1, ENSG00000226284, SPRED2, HEBP1, MEIS2, KREMEN2, CALY, ENSG00000233038, AC010530.1, DELEC1, FXYD6, ENSG00000254635,
PCBP4, ENSG00000266904, LHFPL6, LTV1, STAMBP, ENSG00000279040, ZXDC, MRTO4, SFTA2, AC117394.2, NCKAP5, KCNJ12, RBAK-RBAKDN, PARM1-AS1, CCDC68, CCDC117, LIME1, SNRNP40, ENSG00000111671, CDC27, ENSG00000260641, EEF1D, NEAT1, KBTBD11-OT1, AF111167.1,
ENSG00000276089, CALM2, TCF12, ORC5, AC098614.1, EIF2B1, AC002310.2, RDX, GPR34, LDB3, ABCA15P, ADRA2A, LYLDT1, DYNLT5, PXN, USP3, NINJ2-AS1, AL034548.1, BCS1L, TEDC2, CSTF3, KLF2-DT, SUPT20H, GAB1, CDK2,
ENSG00000267140, USP11, RAN, PIK3R4, CORO1A, RPS7P4, ENSG00000240535, TLE2, LOC124900398, RUBCNL, FHL2, SLC9C2, SENCR, ENSG00000232908, GSTM2, TTC24, GATB, CTSA, CTDSP1, ENSG00000267174, CCNP, SLC25A16, ITGB1BP1, CCDC28A-AS1, CPTP,
MRPL4, HNRNPUL2-BSCL2, MESD, DBT, ANP32B, GHITM, DOCK6, SH2D6, ZNF555, ENSG00000240216, ENSG00000255508, PPT1, DICER1, DBN1, RNU4-38P, OFD1, ANAPC5, F2RL3, PSMB4, CCDC90B, RBBP4, SAYSD1, TMEM18-DT, CCDC171, PDLIM2,
ENSG00000260342, PSMD13, ENSG00000263585, UBL7-DT, SIX5, CPSF2, HERPUD1, AC084036.1, PPIL6, FASTK, SF3B5, ZNF704, ZNF34, MIXL1, RHOA, TTC7B, ENSG00000279691, CHCHD2P1, GALNT3, ST3GAL6, FAM228B, ENSG00000278531, RNU6-993P, H2AC8, PHF13,
ZBTB49, ENSG00000283686, MUC12-AS1, AEBP2, RUNX2, ENSG00000259171, ENSG00000277602, BCO2, PEAR1, SIGLEC11, SKIC2, ENSG00000279273, AC243960.1, ARFGEF1, FADS2, PLA2G12A, ENSG00000280053, IL18BP, LRRC8C-DT, ZHX1, ZDHHC13, EXOC4, BMP4, SEMA3B, RPS3,
LOC102724323, TLR3, DHDH, EPB41L1, CCL17, ZNG1B, PIN1, SPACA5, LINC03064, GALNT10, DUSP16, ARHGAP23, DLG1-AS1, CBX8, CPT1A, KXD1, RAD23B, ADAT1, SART1, AL357874.2, CISD1, CLEC4A, ENSG00000272679, LOC100506235, AC145285.3,
PHOSPHO1, XYLT2, PAIP1, ENSG00000279601, ANGPT4, AL022310.1, AJ009632.2, LINC01890, ENSG00000283590, CTSV, AP001267.2, KLHL22, LILRB4, UBE2D2, AC137936.1, PRR3, NXN, ARHGAP25, RASSF7, TMC8, AL121829.2, NKAPD1, FOXO1, PIERCE2, ENSG00000229931,
AC064801.1, DLGAP5, SERTAD3, MRPL58, TXNDC11, POM121C, HERPUD2-AS1, ELOA-AS1, AC116025.2, ENSG00000215838, MYOF, ENSG00000257852, GLYCTK, DRC9, H3P33, SNX14, SNORC, LSM14B, AC090948.1, METTL6, STARD4, ATOH8, ENSG00000255992, HRH4, EHHADH,
MBNL1, ENKD1, HIPK2, KDM1A, FBF1, HECTD3, AL133396.2, SHOC2, C21orf91, CLIP4, LINC01399, ARHGEF12, PDCD5, PPM1L, FLT1P1, ALS2, PARP6, SPRTN, LOC105376060, KCTD16, LOC102724511, LOC102546299, RN7SKP134, ENSG00000276637, MRPL1,
RGS22, ZW10, AC012081.1, ADCK1, GNPDA1, SBNO1, ENSG00000255326, MRPL14, KCTD10, PTPA, PCNX4, DPH3, BBOF1, DLGAP4, CCDC3, AC027541.1, AC009133.2, ZNF664, PTPN6, MARVELD3, LINC00968, EDEM1, CNOT3, HSBP1L1, DOC2A,
ACE, ENSG00000254479, ZRSR2, ZNF445, PCED1A, ENSG00000242759, GON4L, ARL8B, TMC6, PROKR1, RAET1E-AS1, LINC01826, EPCAM, ENSG00000249085, NDUFAF3, MUL1, PDCD7, ACTR6, ENSG00000269403, SLC35F1, ENSG00000240050, ENSG00000255921, NRAS, POLG, STIM2,
ANP32E, KHDC1-AS1, TRGV5, CFAP74, ENSG00000259231, NOL7, ZNF833P, TAP1, MAML2, PARP12, SACK1F, ENSG00000259579, ATP6V1E1, COMMD7, OAZ1, MTUS1, CDPF1, FAM131C, LUC7L, INSIG1, NCDN, SEPSECS, RABGAP1, CYREN, NCSTN,
AC010422.2, IRF9, CDC20, SORT1, GET4, PLSCR1, PPM1M, ZNF395, WDR5, HSPA8, AL117335.1, ENSG00000217862, SNORD37, ADAM10, EOLA2-DT, ERLIN1, MLXIPL, ENSG00000258728, GPR176-DT, ZMYM2, EHD2, PTH2R, WDR24, PDXDC2P-NPIPB14P, PGRMC1,
ENSG00000268107, ENSG00000259595, SETD3, CFTR, ORC2, BPGM, LINC00667, S100B, ENSG00000279176, ZNF12, FAM227A, LIPE, HMGB3P4, RUFY1, CASP2, MORF4L2, AKNA, P4HTM, MYO19, ENSG00000222460, MAN1A1, ENSG00000253981, HEATR5B, ENSG00000273272, ENSG00000273270,
SLC25A5-AS1, PRKCD, FOLR2, TRIM32, ENSG00000267385, POT1, ZNF559, VTA1, TRIM80P, CAPN10, ENSG00000273734, DHFR, AC008494.3, LSM7, KTI12, ENSG00000255121, RNU6-1146P, HELZ2, ATOSB, CAVIN2, PPP6R1, AC019254.1, AKIRIN2, LOC729732, ARMH3,
ENSG00000266969, BLOC1S3, ENSG00000251298, ENSG00000226987, NYAP1, KNSTRN, ZDHHC18, GTF2B, AC091564.6, SMU1, WASF1, UBTD2, ESYT3, SCX, YIPF7, RPS6KL1, PRDX5, AP1S2, SLC5A2, PCBD2, SIGLEC7, RRBP1, HCG20, LINC02643, NUP54,
ENSG00000228801, FUZ, TYSND1, MXD1, CYCSP42, STX2, PAQR5, SNRPG, DCAF8, FNTA, SCNN1D, ENSG00000265888, TNFSF8, C11orf65, RNU5E-4P, YLPM1, INKA1, GFM2, NXPH1, ENSG00000258539, LOC124904362, RANGRF, NR4A3, PLEKHH3, ADORA2B,
CNR2, MIR5194, YIPF2, ELOF1, PKIB, RAB11FIP3, ALG1, LGALSL, THEMIS2, TNFSF14, SKIC3, ENSG00000270762, EBNA1BP2, VPS25, RFNG, CRYL1, ZMYND15, P4HA2, CATSPER2P1, HSPA14, NIPAL3, LRP8, ZNF10, RNU6-204P, ARF6,
PTCD3, HAAO, GRIN3B, HDHD5, ARHGAP22, ATF7, ZNF304, LOC110467521, METTL5, COX11, RFC4, DENND1A, C2orf68, TMEM117, ENSG00000230091, HPS3, TRIM59-IFT80, ZMPSTE24, AP003774.1, OSM, IL13RA1, MTFR2, OTUD1, OTOP1P1, CHAD,
SRGN, VLDLR, NTMT1, HEPH, VWA3B, ENSG00000275646, RFC1, AC131235.3, ENSG00000274269, BBS2, PPHLN1, ARHGAP9, TPRG1LP1, TMTC3, SAMD11, CCT4, ACAD9, C5AR2, CFAP69P1, CEP70, PIGW, ZNF425, SLFN13, TAS2R1, ENSG00000280450,
ENSG00000231808, ZNF550, KAT8, AC068473.5, OGFOD2, CORIN-AS1, DGAT2, ENSG00000243024, ROMO1, ADAMDEC1, MIR6821, ATR, HACE1, XPNPEP3, ENSG00000280231, EFCAB14, BOLA3-DT, EMD, ENSG00000228974, TRMT10BP1, BAALC, TPST1, POMZP3, ENSG00000229831, ENSG00000240489,
RPE, AP1G1, GANAB, SACS, UBB, PRKAR1A, CCNA2, RPL23AP7, PEX3, WASHC2FP, CSF2RA, ENSG00000196605, ENSG00000267452, HLX, TPX2, IRX3, MANEA-DT, NKAIN1, JAGN1, RNU6-901P, SYNPO2L, GLCE, GXYLT1, CBX4, NEK7,
DGUOK-AS1, PHKA2, EFCAB8, ST7-OT4, UMAD1, POGZ, ENSG00000279822, OTUD3, ESYT1, SPAST, EMC6, MFAP2, SEMA4G, KBTBD8, SLC2A6, SKIL, CENPS, NFYC, MIR5588, ENSG00000233410, NT5C3A, SCARNA2, LOC101929408, ARL4A, AC005486.1,
DUSP10, ZEB1, TRIM44, MN1, ZNF670, NMNAT3, KANSL3, UPF1, LOC105374971, PCF11, PANK2, AVPI1, TAF4B, ENSG00000264179, AL117328.2, TRAF1, AP001972.2, MCOLN1, CFAP61, SPRYD7, LOC124909446, INPPL1, SMIM19, PIEZO2, ENSG00000254333,
SLC6A12, SOCS3-DT, SUSD1, AC009309.1, BBS5, ANAPC7, ENSG00000278200, HAPSTR1, ARL14EP, PRDM8, DCP1A, ENSG00000279329, ZACN, ENSG00000269800, AC015911.2, NANOS3, ENSG00000280178, PLCXD2, RGS16, SRSF9, PRR5L, FAM149B1, LENG8-AS1, FOCAD, CDC25A,
TMEM266, KCNK17, ZDHHC2, MMGT1, PFKFB2, TAF9, ZNF747-DT, ENSG00000226427, LINC01336, DYNC1LI1, STAU1, AC073342.2, NEURL1B, ENSG00000256826, ENSG00000219986, ENSG00000246982, DDX10, CDT1, LOC124900184, RUNX3, FAM184A, SDR39U1, RPS20P28, GPATCH2, TIMM10B,
CCNQ, PPBPP1, ZNF25-DT, ETS2, AC099343.2, MYOZ3, TMEM25, ANKS1B, DPY19L3-DT, KHSRP, ENSG00000235042, RN7SL555P, RN7SL471P, AC134772.1, C1orf105, ATP6V0CP3, MRPS6, CAPN2, KLRG2, SLC1A4, PLA2G4E, ENSG00000205716, CNOT8, KIAA0232, ADGRE2,
LINC02210, TMPRSS11CP, ENSG00000277986, KGD4, RBM12B-DT, GTF2F2P2, VHL, AL450267.1, KLRC2, INCENP, AC121761.2, FN3KRP, ZWILCH, SERINC5, GPX7, C9orf78, AL109614.1, EPHA1, ENSG00000276185, BEND3, TLE3, PAK2, AC134775.1, MMP14, ENSG00000225365,
DTYMK, MAP3K10, PIGP, IL15RA, NFATC3, PLXDC1, RPH3AL, CTTN, SMPD4BP, ENSG00000217805, RAB23, SLC35B3, POLR2E, GGCX, RPL7AP26, CBY1, GPR63, CA5BP1, ENSG00000228685, AC025262.1, RNF181, FMNL3, ADGRG3, DGKE, POLR1A,
CDK5RAP1, MIEN1, EMSY, ENSG00000254860, PFKP, NLRP2, LARP1B, LAMP3, ENSG00000215811, EPC1, LRRC27, CPM, ESAM, MIR6508, ENSG00000244510, TMEM231, ZNF17, TRIM59, NTAQ1, ENSG00000267422, DNPH1, NEK2-DT, OLFM3, SFMBT2, NUCKS1
